# PMC2705386-1755-8794-2-24.nxml--VDR VDR

Organism: Homo sapiens
Source: Enrichr library Rummagene transcription factors
Set type: gene sets mined from supplementary tables of open-access papers
Resource: https://rummagene.com/

Genes (27):
- GPRC5A (G protein-coupled receptor class C group 5 member A)
- HR (HR lysine demethylase and nuclear receptor corepressor)
- ICAM1 (intercellular adhesion molecule 1)
- ID1 (inhibitor of DNA binding 1)
- IGF1 (insulin like growth factor 1)
- IGF2 (insulin like growth factor 2)
- ITGA2 (integrin subunit alpha 2)
- ITGB3 (integrin subunit beta 3)
- KIT (KIT proto-oncogene, receptor tyrosine kinase)
- MMP2 (matrix metallopeptidase 2)
- MPO (myeloperoxidase)
- MYB (MYB proto-oncogene, transcription factor)
- OPRM1 (opioid receptor mu 1)
- PLAT (plasminogen activator, tissue type)
- POLE2 (DNA polymerase epsilon 2, accessory subunit)
- PRL (prolactin)
- PTGES (prostaglandin E synthase)
- PTH (parathyroid hormone)
- PTHLH (parathyroid hormone like hormone)
- PURA (purine rich element binding protein A)
- SLC4A3 (solute carrier family 4 member 3)
- SLC6A3 (solute carrier family 6 member 3)
- SOD2 (superoxide dismutase 2)
- SP1 (Sp1 transcription factor)
- SPP1 (secreted phosphoprotein 1)
- VDR (vitamin D receptor)
- WT1 (WT1 transcription factor)

Study: PMC2705386
